Organism: Homo sapiens
Source: Enrichr library Orphanet Augmented 2021
Set type: genes associated with a disease
Resource: http://www.orphadata.org/

Genes (104):
ACTL6B ADCYAP1R1 ASTN1 BRSK1 BRSK2 BTBD17 C2CD4C CACNA1B CACNG7 CAMKV CASKIN1 CBLN1 CCDC177 CCKBR CLIP3 CLVS2 CNTFR COL26A1 CRABP1 CRMP1 CTNND2 DISP3 DPYSL5 DRD3 EFNB3
FBN3 FUS GAL3ST3 GAP43 GDAP1L1 GRID2 GRIK3 GRIK5 HCN4 HRH3 IGDCC3 IGDCC4 IGLON5 JPH3 KCNC1 KCNQ2 KIF1A KIF5A KIF5C LINGO1 LRRC4B LRRTM1 MAGEL2 MSI1 NACAD
NCAN NEFM NKAIN1 NKAIN4 NLGN2 NRXN2 NUDT10 NYAP1 OPCML PCDH19 PCDH8 PCDHA2 PHF21B PIANP PLPPR5 PRKCG PRR36 PTPN5 PURG RCOR2 RHBDL3 RIMS4 RND2 SALL2 SALL3
SEMA5B SEPTIN3 SLC35F1 SLC7A3 SLC8A2 SNCB SOX2 SOX3 SPSB4 ST8SIA2 SULT4A1 SYT3 SYT6 TAFA5 TCEAL2 TCEAL5 TENM4 TMEM151B TMEM179 TMEM200C TMEM59L TUBB2B UNC13A UNC5D VANGL2
ZDHHC22 ZFHX2 ZIC3 ZNF423

Set: NON RARE IN EUROPE: Hereditary essential tremor ORPHA:862
